PMC5370508-jcav08p0646s2.xls-UP-UCSC REFGENE NAME
Homo sapiens, Enrichr library Rummagene signatures

Study: PMC5370508
Set type: gene sets mined from supplementary tables of open-access papers
Resource: https://rummagene.com/

Labelled up (1233):
IL1RAPL2, REM1, CNTN4, ASPHD2, CYP3A43, SPATA6, NMUR1, TMEM132C, NEUROG3, CLEC1A, PDE12, SYT4, TMEM65, PGK1, CHRNA4, STK25, ZNF711, SPATA16, RGS7BP, EPHB4, RAB11FIP4, CLEC4D, ARHGAP35, RPA2, FAM24A,
SFRP1, ITGA8, TAP1, PEX7, CD81, GRIK3, GAREM1, SNCAIP, HLA-DQA2, BDNF, RPS6KA2, RORA, GRXCR2, DLK1, PIAS1, MCOLN3, CHID1, DOK6, HELT, ZNF532, CD40LG, LRRFIP1, HOXA3, UNC5CL, JAM2,
CCK, PCDH11Y, PCDHB13, TRIM2, SOCS6, EPB41L4A, ATP8A2, GRID2, TSBP1, CCDC89, CS, OR6B1, NPY5R, TRAM2, COL4A2, GSTA1, GINS4, SLIT2, ANO9, OR2W1, CCDC88C, MRPS35, TRPS1, EPHA6, NRAS,
HLA-DRA, SLC22A3, TMEM207, SLAIN1, SLC30A4, FAM120B, SRPX2, SYTL2, SDK2, COL5A3, NDUFC1, SYTL3, GHSR, CRYBG2, TTC29, TDRD12, CHGB, ABCC8, TRIM58, SH3RF3, CHCHD6, RAB37, SPINK13, UTRN, SHANK1,
ZFR2, RASL11B, SEMA4C, KANK3, RELL1, LRRC8C, SLC40A1, SYCP2L, SH3BGR, TTLL7, GPR137B, SOSTDC1, TBC1D1, TCEA3, RGS21, AK9, OR4D10, YIPF4, OTP, CRYGA, ZNF121, FABP5P3, OLIG1, NKAIN2, TNFSF15,
MKX, NUS1, HLA-DRB1, DUSP18, CNPY1, PCYT1B, PCSK2, AP2A2, SCP2D1, PEBP4, DRD1, GLIPR1L2, F11, GYPB, EDIL3, MYO1D, PNMA8B, CPNE9, TAS1R2, DNAH6, CDO1, HSF5, FCER2, GRIP1, KLF9,
MSTN, NDST3, FRMD4B, RNF152, KRTAP24-1, ZBTB39, MUC5B, RRM2, KRT25, SLC24A2, GPM6B, KCNH4, STK38L, TMEM181, PPP1R14C, PCDHB4, SIAH3, SYNPO, ST8SIA1, PLAC8L1, MAGEA3, MYO1F, DCAF8L2, SLFN11, ANGEL2,
RPH3AL, PDGFRA, GJD4, OSGEPL1, LRP2, TPPP, LRP1B, CFAP68, MGP, SPATA18, PLG, VAT1L, MAGEA2B, SLC9A5, IL2, ACOT6, ADAMTS6, UBTD1, UGT8, MCC, FRMD6, FAM20A, ZYG11A, SLFN12L, RFT1,
MEGF11, USP30, PTCD3, ALKAL1, IGFL3, DRC5, HMCN1, TGIF2LX, SOX5, EEF2K, RIMBP2, NOS1, ARX, CCDC3, KBTBD11, CRB1, NRROS, AMOT, CARD11, CYB5R1, MIS18A, ZMYND10, FEV, MUC13, SHANK2,
DHX29, MAJIN, RBM15B, CST9, KRT26, HS3ST1, MAML3, MPPED1, TMEM196, CD28, PRDM13, SHCBP1L, RGS18, CTXN2, MAGEA8, VEGFC, FANCF, CBX1, RTN4R, SCGB2A1, TBXT, TNIP3, LMAN1L, FGF14, ARG2,
ADRA2B, DTD1, ADGRB2, AICDA, MOXD1, CDPF1, NKX2-8, IL17F, SERPINB13, LMTK1, ODAD3, ANTKMT, NXN, ZNF665, DGKI, KCNC3, KCNU1, MMRN1, NOVA2, BRSK2, MAGEA9B, TMC2, ANTXR2, USP10, NLRC5,
ATOH1, ZPLD1, USP50, TNFRSF1B, GLYATL3, WASF3, ADGRG4, KLHDC4, IGFL4, OBP2A, OR2AG2, FAP, MAML1, SLC25A20, ABLIM3, PTPRE, HS6ST3, TFR2, MTNR1B, WNT8B, VGF, NEUROD2, TRPC3, MAGEA4, PAQR9,
AP1G2, SLC14A2, ISL1, GUCY1B1, MAPRE3, DPYSL5, ANKK1, HLA-DQB1, DCAF8L1, UNC5C, ZSWIM2, ZNF878, ADGRL2, MYH10, CYTH4, ZNF575, ITGAE, RHOJ, SYNPR, TEKT3, OBP2B, ABCA1, TENM4, MBD5, HLA-DMB,
GJA1, NANOS3, TRNT1, SPAG16, ABTB3, PLXDC2, COL3A1, RAB3B, ARHGAP31, CSMD2, LIN28B, OR52E6, NKD1, DNAH12, MAP1B, F13B, TMEM132B, FSTL3, MEDAG, HLA-DQB2, ADAP1, MTCL3, LACTB2, THSD7A, ADAMTS9,
NSUN3, ERMP1, CST9LP1, GPHB5, SGIP1, GPR55, ADGRB3, UTS2B, ARSJ, SLC48A1, GPKOW, FABP4, MYOZ2, MAGEA6, KCNJ6, ABI3BP, PER1, TCEAL3, NAALADL2, COMP, LINGO4, HOXD4, FGD5, SHISA3, FABP5,
MPPED2, TMPRSS11E, ZMIZ1, CARMIL3, CAMTA1, HAL, TTBK1, PPP1R12C, CASKIN1, LZTS1, ZFPM2, OR6S1, GPR151, PSMF1, CHST11, VAX2, DNAH9, DMRT1, HLA-DQA1, LRRIQ3, GPR12, GPR39, PDCD1LG2, TINAG, POLR2K,
ADGRA1, ZFP92, ENTHD1, ROBO3, CYTIP, SLC25A26, DLGAP3, INSL5, WNT6, EFNB1, TNXA, MAST3, DNAAF9, DPYD, RNF215, AKAP11, CDS1, FZD3, TRDN, TGIF2LY, C3AR1, MEP1A, ZCWPW2, EBF3, TIAM1,
MYO3A, RFX4, FAM171A1, TMEM222, CCDC146, FOXP1, CCN1, CLDN11, MMD, CFH, ACAT2, RIMS1, ZNF7, WSCD1, TRANK1, JAK1, C1QTNF9B, SOCS2, SLC30A8, ANKRD37, PRIMA1, ALX1, GLT1D1, TNNC1, SATB2,
OTX2, MTMR6, ADAMTSL3, GCG, PABPC1, SALL1, MORN1, SGCZ, PSMB11, SLC6A1, PLEKHF2, ESX1, BARD1, BTC, PRSS12, DRC11, SRRM4, ONECUT1, CDC42BPB, HCRT, SLC12A1, ACP7, MAGEB1, ID4, CCNY,
NOTCH4, PIH1D1, HOXA5, ULK4, RGS17, CPXCR1, NWD2, NMNAT2, PCDHB2, SLC25A30, FGF10, FEM1A, HLA-DRB5, PMP2, VSNL1, BAIAP3, CSMD1, MNDA, TMEM200A, HCRTR1, CELF5, ATAD5, FAM24B, ARHGAP22, MAMLD1,
GALNTL6, KRT77, SAMD9L, CRISPLD2, ADAMTS18, ADAM2, SH2D1B, USH2A, LAMP5, ZFPM1, ENPP5, ZDHHC22, CORIN, SRGN, GABRB1, NEURL3, TBC1D32, OR5V1, AP1M2, LYZ, BAZ2B, POU2AF3, RSPH6A, WDR49, PDE7B,
PIMREG, DYRK4, XPO6, FAM149A, SLC35F1, DIPK1A, NIBAN1, BMP7, RAB9B, CAMK1G, ARHGAP15, ANK3, IL17D, MAGI2, POU4F2, PCDH11X, MRGPRX3, DPYSL4, NINL, NPFFR2, PIEZO2, AP3B2, NDST4, CCDC158, ASIC2,
EPG5, DCC, HOXD1, CDH9, TKTL2, MPP4, ZBTB7C, PDE3B, CDK15, HRH3, ERICH3, CCDC169-SOHLH2, DCK, GIPC3, PTCHD4, DYNLT2, CHST9, OCLN, EPHA1, VWA3B, ASCL2, CCDC28B, SLITRK4, ZHX2, DMRTA2,
ST8SIA5, KCNT2, PSMD1, MYH15, ENPP4, CACHD1, RAET1G, HS3ST5, ZNF827, TPH2, TAFA2, TRIM31, MYOM2, IGFL2, NPY1R, NCLN, GRB10, PRR16, HLA-DRB4, CFAP47, IFT52, SLC16A10, MCEMP1, RYR2, DIPK1C,
GDNF, GSTA2, MPZL3, FRMD3, MRC2, ASPNAT, CD8A, SCOC, DGAT2, CCSER2, WDR72, CHRNB2, GPX6, LEAP2, CHD5, DCTN2, PDE3A, KCNB2, HIVEP2, DSPP, MAGEA2, ABHD8, KCNIP1, CCDC85A, LGI2,
ASCL4, HAND2, COL19A1, ADRA2A, APBA1, GJB2, LHX5, GPR15, RAET1L, CLYBL, HLA-DMA, ZDHHC19, BCHE, GLMP, CALR, KCNQ1, LRRC71, MEIOC, INSM1, PABPC3, FSTL4, SOX21, SLC9A9, RBM20, TMPRSS11D,
CSRNP3, PDE6H, NOL4, PNOC, OTOS, SUGCT, SCML4, YPEL1, TMEM74B, CRH, CXCL14, OR52E8, NLGN1, SLC16A2, DDIT4L, B3GALT1, SLC6A13, CHRNA9, BRINP3, CAMK4, CFAP46, ATP8B3, TEX26, CLIC6, SPACA1,
MAST1, MMEL1, PLXDC1, WNT9B, VSTM2A, EPHB3, ITIH2, MT4, DZANK1, FNDC1, LRMDA, SDR16C5, KIF1A, CNDP1, HOXD12, CDK5R2, M1AP, RERG, ROBO2, DAB1, C1QTNF9, HNF1A, MRPS18A, COPS7B, MTHFD2L,
HLA-DRB3, MTOR, NRG1, VSTM2B, PKDREJ, ULBP2, RFTN2, GULP1, GATB, FRMD4A, TRPA1, ISM1, LRRC4B, PDX1, GAS7, TFAP2D, STUM, EHBP1, PLEKHG1, EDDM3B, SIM1, ADCY2, EDNRB, SLC10A4, ZNF347,
NID1, GPC6, LMBR1L, SCGN, KCNG2, MAPK10, SALL2, RAET1E, OR2AG1, PDE1B, STK32C, ANKRD55, ITGA4, KYNU, XKR6, GNG12, ENPP6, DIP2C, ALDH6A1, GLIS1, ST6GALNAC5, DAW1, SCN9A, CENPW, C2CD4B,
TLX2, NEGR1, NR2E1, GSC, SUPT3H, CHL1, PRKAR2B, SCGB3A2, FOXI3, KCNJ2, FAT3, SERHL2, DOCK4, RASGEF1A, PRRT4, KNDC1, MUC2, CACNG4, CRTAM, BTNL2, DSG1, MAGEB2, ADAM19, TBX15, HS3ST3A1,
GSC2, JHY, SV2C, HES3, SPATA9, GPIHBP1, EVA1B, SOX3, CFAP43, GPR101, NKX1-2, CD180, CRTAC1, FBXL4, GREB1L, SALL3, ADARB2, KHDRBS2, RAI2, MRGPRX2, CRLF1, FAM184B, PCDH20, PLPP4, HAPLN1,
MPO, QPRT, PTF1A, TNFRSF11A, EFNB2, BRS3, RPRML, ZIC3, XKRX, PCDH18, WWOX, NIPAL1, BTBD8, STING1, IDO2, UCN3, ADGRL3, LY6G5C, PAG1, GK2, CCDC160, RNF144A, UCP1, CDH19, TRPM4,
TMEM200B, ALOX12B, GNG2, IPO11, FAM171B, KRT222, WDR36, MEOX2, TRARG1, TACR3, COL1A2, IGDCC3, ELK3, C1QTNF7, HTR2C, COXFA4L2, GALNT10, TLX3, HTR5A, HPD, KIF5C, VWC2L, NRK, IHH, PYHIN1,
EPDR1, CPE, PTN, PRKCE, CMYA5, NMU, HAUS3, HECW1, BFSP1, INSC, TMEM74, MGMT, SOD3, TUBGCP6, TMEM154, ITGA11, BCL2L2, TIPE3, KIF5A, RASGEF1B, LGR6, RBM5, ZMYM1, FUT9, CEP135,
GNG7, CDCA3, MAGEA12, MYRIP, CPLX2, ST8SIA6, PRDM8, COL26A1, NTN1, DNAH2, HCAR2, DNAH5, TRPM2, MAL2, SLC26A1, GCA, ST3GAL6, GPR19, ZNF804B, GPR6, CCDC149, RTN1, BCL6, VWA5B2, CACNA1E,
NBEA, TMEM252, NEMP2, SHISA6, LSP1, FOXI2, CRYGD, F10, ILDR1, PADI1, TMEM47, MAP3K13, RTBDN, ZC2HC1B, MBTPS1, GRK5, FAM216B, CACNG7, ANKS1B, CTSO, SCRT2, SLC9C1, IRS4, DNAH7, TAF3,
TMEFF2, CRACD, ANKRD7, MBOAT2, INPP5A, LHX8, SLFN13, DBX1, PRKCG, IL12B, FBRSL1, LRFN2, CAPS2, LRRTM4, SRRM3, ING5, TNC, ATP13A4, MERTK, NAV3, NKX6-1, IL1R1, TECTA, SLC35D3, KCND2,
FAM78B, MAGEA10, GRAMD4, NKX2-4, UNCX, BARHL2, GABRR3, CDX4, EPHX4, SHROOM3, DDAH1, SLC1A2, LRRIQ4, LHFPL6, PDGFC, PLXNC1, NLRP2, CALCRL, DKK2, ZNF773, USP29, EBF2, GALNT13, TNFRSF19, FBXO2,
KCNS3, SENP2, SYT5, MAN1C1, FPR1, ZFYVE28, PARM1, MEX3A, FMNL1, LNX1, STEAP4, CSTF2, CDH6, XKR4, DDX56, AKAP6, DIXDC1, OLFM3, DNAI3, THBS2, TMEM174, FILIP1, CYP27B1, TMTC1, ZNF280C,
ADAM23, SNTG1, NRXN3, DPPA5, SYCE1, GIMAP7, TCF15, TRPM8, IL23A, GRIN2B, FAM124A, SOBP, SSB, PFN3, TGM7, PDE1C, CLNK, TARM1, LGI3, KLHL32, ATP6V0A2, MAGEA1, MGARP, IFTAP, ULBP3,
IRAK2, LRIG1, GALNT9, CBS, DLGAP2, PELI2, TMPRSS9, DYNLT5, ADCY8, PCDHB16, CPXM1, PCDHB14, MMP11, ADCY9, EPHA10, GYPE, GYPA, PDE1A, CDH11, EDDM3A, SPOPL, ELOVL4, NDNF, ERC2, RARA,
HS3ST2, SHISA2, MTNR1A, PLA2G3, CCDC141, CHST1, HOXD10, BMP3, NECAB1, NCAN, KCNB1, GRIK5, PLK5, HEMGN, PCDHB8, SH3BGRL2, HS3ST3B1, PRLH, VWA2, KIAA0319L, TNXB, SLC6A12, RFPL4B, LRFN5, PLEKHO2,
ZFP90, FBXO16, TG, SRFBP1, CDC42EP5, HOMEZ, FBXO39, NADSYN1, LARP4B, QRFPR, SCGB2A2, EIF1B, HLA-DOA, GCAT, CACUL1, GAPT, SLFN12, MYO10, MACF1, GPC5, ZNF431, HCAR3, ISL2, NUBPL, EAF2,
CDH13, STOX2, DLL1, RBFOX3, FANK1, WBP1L, ARHGEF26, COX7B2, CYP26C1, ADRA1D, ZNF419, TBC1D21, GATA4, TTLL8, OSBPL6, CABP5, ODAM, SLC19A3, UNC5D, FGF12, NLRP7, FBN2, S100A9, EPN3, FAM163A,
SERPINI2, TOLLIP, ANGPT1, VIPR2, FOXC2, BMP6, CALHM6, SLC34A2, WNT3, OR2B2, ABCA7, ZNF329, RP1, IL31RA, ATP8B4, CCDC177, SLC35D4, OXR1, ULBP1, GABRR1, COL24A1, SLC39A14, PARVA, CST9L, CYP3A5,
ST18, TEX2, PACSIN3, MAGEA9, ZNF25, SLC12A7, HDAC1, DGKA, STAM2, ID2, PRKCQ, ZNF536, IQGAP2, RSL24D1, SPDYE4, GPS2, GALNT17, MAGEB4, CCSER1, ZNF160, MGAT4C, IFITM5, TRIM62, FLRT2, EGR4,
IL1RAPL1, TMSB15A, VIPR1, BMAL2, KRT27, OSTN, LYVE1, TMTC2, RHBDL3, EXD2, RPS15, SLC5A1, TRAF4, KCNG4, KAT6B, OVOL2, CCDC33, CHUK, ADGB, SHBG, MAGEA11, TRMT9B, KCNH7, EMC9, ENPP3,
PLCE1, OR5A2, ACADSB, PAQR8, FABP9, ASB15, RDH16, IFIH1, GLIPR1L1, GRM3, STMN2, IMPG2, ARNT2, ADAMTS19, CABS1, SOHLH2, CALML5, ROR1, VIL1, PNKD, ANK2, SLIT3, ITGAX, EVX2, GSTA3,
GPR160, KLHL1, SNTG2, COL5A2, SERHL, GSTA5, ZNF236, TCEAL5
